Gene set: initiator
Species: Homo sapiens
Database: Harmonizome dataset GeneRIF Biological Term Annotations
Set type: biological term
Association: gene-biological term associations from literature-supported statements describing functions of genes
Measurement: association by literature curation

Genes (57):
ABCA1, ACAT1, AGO2, ATM, BID, BIK, BMP2, BSG, CASP10, CASP2, CASP3, CASP7, CASP8, CASP9, CCNB1, CD36, CD44, CDK1, DR1, EIF2AK2, FADD, FSHR, GLDC, GMEB1, GNRH1,
GNRH2, HLA-G, HSPD1, IL1A, LIG4, LMNA, LPL, MET, MIF, MIR222, MYC, NFKB1, NPTXR, PAWR, PECAM1, PRKDC, PSEN1, PTHLH, RECK, RPA1, SLC12A4, ST14, TGFB2, TNFRSF10A, TNFSF10,
TRIM7, UGT1A10, UGT1A8, UGT1A9, YWHAE, YY1, ZBTB7A
